ACAUAGA
Rattus norvegicus, miEAA, miRBase Seed family mature

microRNAs (2):
rno-miR-376c-3p rno-miR-741-5p
